PMC4638384 F3
Homo sapiens, Enrichr library PFOCR Pathways 2023

Study: PMC4638384
Set type: genes read from a pathway figure of a published paper
Resource: https://pfocr.wikipathways.org/

Genes (14):
AMOT, CDK1, LATS1, LATS2, MAP4K4, MST1, NF2, PTPN14, SAV1, SCRIB, SIAH1, SIAH2, TAFAZZIN, WBP2
